MP_INCREASED_PLACENTAL_LABYRINTH_SIZE
Mus musculus, MSigDB 2026.2.Mm, Mammalian Phenotype Ontology

increase in the size of the structure where embryonic blood vessels are surrounded by trophoblast cells and maternal blood

Exact source: MP:0011520

Members (6):
Cbs, Gcm1, Gpc3, Il10, Mlst8, Rictor
